ATPase-coupled ion transmembrane transporter activity
Saccharomyces cerevisiae S288C, Gene Ontology annotations

Enables the transfer of an ion from one side of a membrane to the other, driven by the reaction: ATP + H2O = ADP + phosphate.

Identifier: GO:0042625
Synonyms: ATP-dependent ion transmembrane transporter activity; ATPase activity, coupled to transmembrane movement of ions; ATPase coupled ion transmembrane transporter activity
Parent terms: is a ATPase-coupled transmembrane transporter activity
Child terms with annotated genes: ATPase activity, coupled to transmembrane movement of ions, rotational mechanism (22)
Aspect: molecular function
Evidence codes: IMP mutant phenotype

Genes annotated directly (1):
- VMA9 (H(+)-transporting V0 sector ATPase subunit e): enables, IMP PMID:14970230

Further genes annotated to more specific terms (21):
VMA6, ATP2, VMA5, VMA8, VMA10, STV1, VMA4, VOA1, ATP4, VMA2, VMA1, VMA11, VMA7, PFK1, VPH1, VMA16, VMA13, VMA3, PFK2, ATP3, YPR170W-B
